Relations of Homo sapiens S100PBP in curated interaction databases, through Pathway Commons

S100PBP interacts with APEX1 (BioGRID) [PMID 28986522]; COP1 (BioGRID) [PMID 37689310]; ELAVL1 (BioGRID) [PMID 19322201]; HDAC1 (BioGRID) [PMID 34709266]; KDM1A (BioGRID) [PMID 34709266]; NUDT21 (IntAct/BioGRID) [PMID 32296183]; PCED1A (BioGRID) [PMID 33961781]; PCED1B (IntAct/BioGRID) [PMID 26186194, 28514442, 33961781]; PHF21A (BioGRID) [PMID 34709266]; RCOR1 (BioGRID) [PMID 34709266].